Organism: Mus musculus
Source: RegNetwork

Targets (17):
- Shoc2 (Shoc2, leucine rich repeat scaffold protein)
- Ppp2r1a (protein phosphatase 2, regulatory subunit A, alpha)
- Cnep1r1 (CTD nuclear envelope phosphatase 1 regulatory subunit 1)
- Ppp2r3a (protein phosphatase 2, regulatory subunit B'', alpha)
- Rnf2 (ring finger protein 2)
- Pou5f1 (POU domain, class 5, transcription factor 1)
- Ppp2r2b (protein phosphatase 2, regulatory subunit B, beta)
- Ppp2cb (protein phosphatase 2 (formerly 2A), catalytic subunit, beta isoform)
- Ppp2r2a (protein phosphatase 2, regulatory subunit B, alpha)
- Wdr82 (WD repeat domain containing 82)
- Ppp1r15b (protein phosphatase 1, regulatory subunit 15B)
- Ppp1ca (protein phosphatase 1 catalytic subunit alpha)
- Ppp4r2 (protein phosphatase 4, regulatory subunit 2)
- Ppp3ca (protein phosphatase 3, catalytic subunit, alpha isoform)
- Ppp4r4 (protein phosphatase 4, regulatory subunit 4)
- Plcg2 (phospholipase C, gamma 2)
- Itpr1 (inositol 1,4,5-trisphosphate receptor 1)

Regulator: Tox4 (TOX high mobility group box family member 4)
